MLL3/4 complex
Drosophila melanogaster, Gene Ontology annotations

A protein complex that can methylate lysine-4 of histone H3, and which contains either of the protein subunits MLL3 or MLL4 in mammals, or equivalent in other species.

Identifier: GO:0044666
Synonyms: Trr/COMPASS-like complex
Parent terms: is a histone methyltransferase complex
Aspect: cellular component
Evidence codes: IBA biological aspect of ancestor; IDA direct assay; IEA electronic annotation; NAS non-traceable author statement

Genes annotated directly (12):
- Ncoa6 (Nuclear receptor coactivator 6): part of, IDA PMID:21875999; NAS PMID:23166019
- Ptip (PAX transcription activation domain interacting protein): part of, IDA PMID:21875999; NAS PMID:23166019; IBA
- CG10931 (uncharacterized protein): part of, IEA
- ash2 (absent, small, or homeotic discs 2): part of, IDA PMID:21875999; NAS PMID:23166019
- Lpt (Lost PHDs of trr): part of, IDA PMID:21875999; NAS PMID:23166019; IBA
- Dpy-30L1 (Dpy-30-like 1): part of, IDA PMID:21875999; NAS PMID:23166019
- Rbbp5 (Retinoblastoma binding protein 5): part of, IDA PMID:21875999; NAS PMID:23166019
- wds (will die slowly): part of, IDA PMID:21875999; NAS PMID:23166019
- Hcf (Host cell factor): part of, IDA PMID:21875999
- Pa1 (PTIP associated 1): part of, IDA PMID:21875999; NAS PMID:23166019
- trr (trithorax-related): part of, IDA PMID:21875999; NAS PMID:23166019; IBA
- Utx (Utx histone demethylase): part of, IDA PMID:21875999; NAS PMID:23166019; IBA
